GO term: positive regulation of synaptic plasticity
Species: Mus musculus
Database: Gene Ontology annotations
Description: A process that increases synaptic plasticity, the ability of synapses to change as circumstances require. They may alter function, such as increasing or decreasing their sensitivity, or they may increase or decrease in actual numbers.
Identifier: GO:0031915
Synonyms: up regulation of synaptic plasticity; up-regulation of synaptic plasticity; upregulation of synaptic plasticity
Parent terms: is a regulation of synaptic plasticity
Child terms with annotated genes: positive regulation of synaptic plasticity by chemical substance (1)
Aspect: biological process
Evidence codes: IDA direct assay; IEA electronic annotation; IGI genetic interaction; IMP mutant phenotype; ISO sequence orthology

Genes annotated directly (14):
- Adcy8 (adenylate cyclase 8): involved in, IMP PMID:14585998
- Anapc2 (anaphase promoting complex subunit 2): involved in, IDA PMID:19900895
- Cdc20 (cell division cycle 20): involved in, IDA PMID:19900895
- Cfl1 (cofilin 1, non-muscle): involved in, ISO; IEA
- Cplx2 (complexin 2): involved in, IDA PMID:19900895
- Dbn1 (drebrin 1): involved in, IMP PMID:25865831
- Ephb2 (Eph receptor B2): involved in, IGI with UniProtKB:P05067 (occurs in dentate gyrus of hippocampal formation) PMID:21113149
- Mecp2 (methyl CpG binding protein 2): involved in, ISO
- Mmp9 (matrix metallopeptidase 9): involved in, ISO
- Neurod2 (neurogenic differentiation 2): involved in, IDA PMID:19900895
- Ptgs2 (prostaglandin-endoperoxide synthase 2): involved in, ISO
- Snap25 (synaptosomal-associated protein 25): acts upstream of or within, IMP PMID:15470145
- Ssh1 (slingshot protein phosphatase 1): involved in, ISO; IEA
- Unc13a (unc-13 homolog A): involved in, IGI with Unc13c, Unc13b (occurs in calyx of Held) PMID:23658173

Further genes annotated to more specific terms (1):
Map1b
